BCARD syndrome
Caenorhabditis elegans, Alliance of Genome Resources disease annotations

A connective tissue disease characterized by bone abnormalities, including low bone mineral density, scoliosis, contractures of the fingers and other joints, prominent knees, and rare pathologic fractures; cataract and other ocular abnormalities, including high myopia, optically empty vitreous, and risk for retinal detachment; risk of arterial rupture due to vascular aneurysm or dissection; and sensorineural deafness that has material basis in homozygous or compound heterozygous mutation in the PLOD3 gene on chromosome 7q22.

Identifier: DOID:0061197
Synonyms: BCARD; BONE ABNORMALITIES, CATARACT, ARTERIAL RUPTURE, AND DEAFNESS; bone fragility with contractures, arterial rupture, and deafness; LH3 Deficiency; Lysyl Hydroxylase 3 Deficiency; PLOD3-RELATED CONDITION
Parent terms: is a autosomal recessive disease; is a connective tissue disease; is a Contracture; is a Spontaneous Rupture
Evidence codes: IEA electronic annotation

Associated genes (1):
- let-268 (Procollagen-lysine,2-oxoglutarate 5-dioxygenase): implicated via orthology, IEA based on PLOD3 (Hsa)
